TMEM262 (Homo sapiens): relations recorded in curated interaction databases

TMEM262 interacts with AQP6 (IntAct/BioGRID) [PMID 32296183]; CD3G (IntAct/BioGRID) [PMID 32296183]; CD79A (IntAct/BioGRID) [PMID 32296183]; DDX39A (BioGRID) [PMID 32393512]; EDA2R (IntAct/BioGRID) [PMID 32296183]; EMP1 (IntAct/BioGRID) [PMID 32296183]; FFAR2 (IntAct/BioGRID) [PMID 32296183]; GPR42 (IntAct/BioGRID) [PMID 32296183]; KLRC1 (IntAct/BioGRID) [PMID 32296183]; MANBAL (IntAct/BioGRID) [PMID 32296183]; PSCA (BioGRID) [PMID 32296183]; SHISAL1 (IntAct/BioGRID) [PMID 32296183]; SLC10A6 (IntAct/BioGRID) [PMID 32296183]; UPK1B (IntAct/BioGRID) [PMID 32296183].